Organism: Homo sapiens
Source: Harmonizome dataset DepMap CRISPR Gene Dependency
Set type: cell line
Association: gene-cell line associations by sensitivity of cell line to gene knockdown
Measurement: relative cell proliferation

Genes (181):
FOXF2, FOXF1, SLC25A37, UBALD1, PDGFRB, PITX1, GRIN2B, CPNE4, DAAM2, MYL6, TRIM25, KRT18, DOCK7, PRDM16, MYL12B, IL32, TRABD, FCAMR, SPATS2, SEC14L5, SNX11, ZSCAN32, RAB5C, SKIC2, SDC1,
KIF21A, SPATC1, OGFR, COL6A6, SCAPER, KRT34, HOXB2, CCS, DNAAF8, FAM174B, GFRA4, CCDC85A, RAP1GAP2, PSMD9, FMNL3, TGFBI, KIT, OR1J1, COX8C, CACNA1D, CNOT11, RNF183, SMCO4, PYCR3, NR2F1,
ATG9A, OR1A1, CLCA1, ASB7, CTTNBP2NL, VAMP5, HIVEP1, SOCS3, SLC25A48, HTR1A, CLN6, SPATA45, PTF1A, NEUROD2, BRME1, ALKBH1, MEOX2, HSP90AB1, SACS, ATP6V0A1, NCOA3, COL3A1, CNTNAP3, TMTC2, RLBP1,
AASDHPPT, STX7, MYL9, CYP11B1, KSR2, WDFY2, CIMAP3, FOXK1, KDSR, MSL3, TMEM101, AGBL4, GPX5, RHBDF2, CH25H, RPH3AL, TENT5B, DQX1, FBXO10, IVD, NIPAL4, LMNA, FBXL19, PLEK, E2F2,
GOLT1B, GRAMD2B, BCAN, ARNT, PELI3, ZNFX1, CALHM1, ZNF205, ACKR5, OR2H2, SIGIRR, LRRC20, SLC2A11, SURF4, CYP4B1, CFAP73, TCHP, KLF17, FIZ1, TUBA3E, FOXI1, PSMB9, THPO, SH2D4B, RBFOX1,
RNASEH2C, SMPD4, PIF1, QPCT, GUCY2F, CENPP, PROM1, CLCA4, DSCC1, TRMT44, ALPI, OR4K15, PPME1, FUT7, CTC1, ARMC5, JUN, CXCL6, ACSM1, KRT14, IFITM10, ZNF468, TAAR1, PKN1, HSD17B14,
HTR7, TAC1, STARD10, PTP4A3, CHST9, DRG2, WFDC5, XKRX, VCL, GIMAP6, ADAT2, FOXQ1, TTC38, KAZN, GSDMA, PDX1, MAPRE3, DNAL4, ZZZ3, C2CD4A, KRTAP9-6, C1QTNF12, DYNLT5, CDC42BPB, LY9,
ARTN, DMRTB1, RND3, ANAPC7, CCDC60, FOXE1

Gene list: LN382
Glioblastoma cell line (Cancer Dependency Map)
Link: https://depmap.org/portal/cell_line/ACH-000215
